# cleavage apparatus septin structure

Organism: Saccharomyces cerevisiae S288C
Source: Gene Ontology annotations
Aspect: cellular component
Evidence codes: IEA electronic annotation

Any of a series of structures composed of septins and septin-associated proteins localized to the cleavage plane which are involved in cytokinesis.

Genes annotated directly: located in, IEA (4):
- HSL1 (protein kinase HSL1)
- KCC4 (serine/threonine protein kinase)
- GIN4 (protein kinase GIN4)
- CDC3 (septin CDC3)

Further genes annotated to more specific terms (21):
- CDC10 (septin CDC10)
- BNI5 (Bni5p)
- GLC7 (type 1 serine/threonine-protein phosphatase catalytic subunit GLC7)
- DMA2 (ubiquitin-conjugating protein DMA2)
- BNI4 (Bni4p)
- CDC12 (septin CDC12)
- AXL2 (Axl2p)
- ELM1 (serine/threonine protein kinase ELM1)
- NAP1 (histone chaperone NAP1)
- RGA2 (GTPase-activating protein RGA2)
- UTR2 (chitin transglycosylase UTR2)
- HSL7 (protein arginine N-methyltransferase)
- SYP1 (Syp1p)
- NBA1 (Nba1p)
- CDC11 (septin CDC11)
- SNF1 (AMP-activated serine/threonine-protein kinase catalytic subunit SNF1)
- AIM44 (Aim44p)
- SHS1 (septin SHS1)
- HOF1 (formin-binding protein HOF1)
- NIS1 (Nis1p)
- RGA1 (GTPase-activating protein RGA1)

Identifier: GO:0032161
Parent terms: is a cellular anatomical structure; part of cell cortex; part of cell division site; part of septin cytoskeleton
Child terms with annotated genes: cellular bud neck septin ring (16); cellular bud neck septin collar (8); cellular bud neck split septin rings (6)
